Organism: Homo sapiens
Source: HumanCyc, ConsensusPathDB

Genes (3):
DLD DLST OGDH

Pathway: 2-oxoglutarate decarboxylation to succinyl-CoA
